hyperphosphatemia
Xenopus tropicalis, Alliance of Genome Resources disease annotations

A phosphorus metabolism disease characterized by hyperphosphatemia and abnormal deposits of phosphate and calcium in joints and soft tissues, results from abnormal phosphorus metabolism and has material basis in mutations in the FGF23, GALNT3 or KL gene.

Identifier: DOID:0050459
Synonyms: hyperphosphatemias
Parent terms: is a phosphorus metabolism disease
Child terms with annotated genes: hyperphosphatemic familial tumoral calcinosis (5)
Evidence codes: IEA electronic annotation

Associated genes (1):
- LOC116408818 (parathyroid hormone 4-like): implicated via orthology, IEA based on PTH (Hsa), Pth (Rno)

Further genes annotated to more specific terms (5):
fgf23, golgb1, galnt3, fgf23.2, kl
